Organism: Homo sapiens
Source: Harmonizome dataset LINCS KinomeScan Kinase Inhibitor Targets
Set type: small molecule
Association: kinase-small molecule associations by percent inhibition of kinase by small molecule
Measurement: chemical bioactivity

Genes (50):
MAP3K3 AURKB MAPK7 CSF1R ULK2 TAOK1 ULK1 RET SBK3 MKNK2 TNK1 DCLK3 DCLK2 BLK SRC AURKA BMPR1B NUAK1 RIPK4 LCK ABL2 MARK4 PIK3CD NUAK2 SIK1
FGFR1 DCLK1 NTRK2 BRSK2 FGR MARK1 EPHB6 TNK2 DDR1 TIE1 ANKK1 FYN AXL SLK SBK1 CAMKK2 STK16 CHEK1 STK33 SIK2 AURKC ACVR2B CDK7 PIP5K1A MARK3

Set: XMD16-144
